Organism: Homo sapiens
Source: miEAA, NPInter mature

microRNAs (52):
hsa-miR-3184-5p, hsa-miR-20b-3p, hsa-miR-27b-3p, hsa-miR-206, hsa-miR-498-5p, hsa-miR-519d-3p, hsa-miR-625-3p, hsa-miR-1255a, hsa-miR-149-3p, hsa-miR-520c-3p, hsa-miR-765, hsa-miR-1-3p, hsa-miR-933, hsa-miR-4254, hsa-miR-302e, hsa-miR-106b-3p, hsa-miR-1324, hsa-miR-3188, hsa-miR-654-3p, hsa-miR-505-3p, hsa-miR-613, hsa-miR-526b-3p, hsa-miR-373-3p, hsa-miR-2278, hsa-miR-1275,
hsa-miR-128-3p, hsa-miR-302b-3p, hsa-miR-372-3p, hsa-miR-93-3p, hsa-miR-486-3p, hsa-miR-302c-3p, hsa-miR-520e-3p, hsa-miR-513a-3p, hsa-miR-650, hsa-miR-27a-3p, hsa-miR-4274, hsa-miR-423-3p, hsa-miR-25-3p, hsa-miR-1322, hsa-miR-520b-3p, hsa-miR-106a-3p, hsa-miR-661, hsa-miR-541-3p, hsa-miR-1255b-5p, hsa-miR-302a-3p, hsa-miR-17-3p, hsa-miR-296-3p, hsa-miR-520d-3p, hsa-miR-520a-3p, hsa-miR-20a-3p,
hsa-miR-512-3p, hsa-miR-302d-3p

microRNA set: FAM102A
